Relations of Homo sapiens ZFAND2A in curated interaction databases, through Pathway Commons

ZFAND2A interacts with APEX1 (BioGRID) [PMID 28986522]; BIRC3 (BioGRID) [PMID 31540997]; DAZAP2 (IntAct/BioGRID) [PMID 32296183]; H2AX (BioGRID) [PMID 33961781]; LIG4 (BioGRID) [PMID 22990118]; PHKA1 (BioGRID) [PMID 33961781]; PLEKHB2 (IntAct/BioGRID) [PMID 32296183]; PSMC2 (BioGRID) [PMID 33961781]; PSMC3 (BioGRID) [PMID 33961781]; PSMC4 (BioGRID) [PMID 33961781]; PSMC6 (BioGRID) [PMID 33961781]; PSMD1 (BioGRID) [PMID 33961781]; PSMD11 (BioGRID) [PMID 33961781]; PSMD12 (BioGRID) [PMID 33961781]; PSMD2 (BioGRID) [PMID 33961781]; PSMD3 (BioGRID) [PMID 33961781]; PSMD6 (BioGRID) [PMID 33961781]; RAD50 (BioGRID) [PMID 33961781]; RNF216 (IntAct/BioGRID) [PMID 32296183]; RPL30 (IntAct/BioGRID) [PMID 21988832]; SEMA4C (BioGRID) [PMID 33961781]; TNIP2 (BioGRID) [PMID 27609421]; TRIM23 (IntAct/BioGRID) [PMID 32296183]; UBE2O (BioGRID) [PMID 36273042]; UBQLN2 (IntAct/BioGRID) [PMID 32296183].